Curated Gene Ontology annotations of one organism
Evidence codes: ISS sequence or structural similarity

NADH dehydrogenase (ubiquinone) activity (molecular function, GO:0008137)
- MT-ND4L (NADH-ubiquinone oxidoreductase chain 4L): enables, ISS

extracellular region (cellular component, GO:0005576)
- BDNF (Neurotrophic factor BDNF precursor form): located in, ISS

mitochondrial inner membrane (cellular component, GO:0005743)
- MT-ND4L: located in, ISS

respiratory chain complex I (cellular component, GO:0045271)
- MT-ND4L: part of, ISS

Organism: Procyon lotor
